# nuclear receptor activity

Organism: Dictyostelium discoideum
Source: Gene Ontology annotations
Aspect: molecular function
Evidence codes: IBA biological aspect of ancestor

A DNA-binding transcription factor activity regulated by binding to a ligand that modulates the transcription of specific gene sets transcribed by RNA polymerase II. Nuclear receptor ligands are usually lipid-based (such as a steroid hormone) and the binding of the ligand to its receptor often occurs in the cytosol, which leads to its translocation to the nucleus.

Genes annotated directly (1):
- DDB_G0290947 (hypothetical protein): enables, IBA

Identifier: GO:0004879
Synonyms: ligand-activated sequence-specific DNA binding RNA polymerase II transcription factor activity; RNA polymerase II transcription factor activity, ligand-activated sequence-specific DNA binding
Parent terms: is a DNA-binding transcription factor activity, RNA polymerase II-specific; is a signaling receptor activity; is a ligand-modulated transcription factor activity
